# enterocyte

Organism: Drosophila melanogaster
Source: Alliance of Genome Resources curated wild-type expression

Specialized epithelial cell of the gut. A large, polyploid, cuboidal or low-columnar epithelial cell with its nucleus in the middle and a mass of microvilli (brush border) on its apical surface. On its basal side, extensive infoldings of the plasma membrane form a labyrinth which fills the lower half of the cell. It is attached to adjacent enterocytes by smooth septate junctions.

Genes expressed here (6):
- esg (escargot): (pharate adult stage P8, in situ reporter) PMID:22055505; (prepupal stage, in situ reporter) PMID:22055505; 29 more
- Myo31DF (Myosin 31DF): (adult stage, in situ reporter) PMID:21176204; (adult stage, in situ reporter) PMID:21167805; 1 more
- ebd1 (earthbound 1): (adult stage, in situ reporter) PMID:28708826
- TrpA1 (Transient receptor potential cation channel A1): (adult stage, in situ reporter) PMID:26726767
- Hand (hand): (adult stage, in situ reporter) PMID:23690969
- upd3 (unpaired 3): (adult stage, in situ reporter) PMID:23038775

Further genes annotated to more specific terms (101):
- 5-HT7 (5-hydroxytryptamine (serotonin) receptor 7)
- Acat2 (Acetyl-CoA acetyltransferase 2)
- Ae2 (Anion exchanger 2)
- AhcyL1 (Adenosylhomocysteinase like 1)
- alpha-Spec (alpha Spectrin)
- Apc2 (Adenomatous polyposis coli 2)
- ATP7 (ATP7)
- bab1 (bric a brac 1)
- Bcs1 (Bcs1 chaperone)
- betaTry (betaTrypsin)
- blo (bloated)
- br (broad)
- Bsg (Basigin)
- bw (brown)
- Bx (Beadex)
- CG10300 (uncharacterized protein)
- CG10479 (uncharacterized protein)
- CG11164 (uncharacterized protein)
- CG11367 (uncharacterized protein)
- CG11811 (uncharacterized protein)
- CG1273 (uncharacterized protein)
- CG15695 (uncharacterized protein)
- CG31098 (uncharacterized protein)
- CG42673 (uncharacterized protein)
- CG8562 (uncharacterized protein)
- comm (commissureless)
- cora (coracle)
- COX5B (Cytochrome c oxidase subunit 5B)
- ct (cut)
- Cyt-c-p (Cytochrome c proximal)
- Dh31 (Diuretic hormone 31)
- DopEcR (Dopamine/Ecdysteroid receptor)
- drl (derailed)
- dsx (doublesex)
- dve (defective proventriculus)
- E(spl)m2-BFM (Enhancer of split m2, Bearded family member)
- E2f1 (E2F transcription factor 1)
- EMC1 (ER membrane protein complex subunit 1)
- EMC3 (ER membrane protein complex subunit 3)
- Fer1HCH (Ferritin 1 heavy chain homologue)
- Fer2LCH (Ferritin 2 light chain homologue)
- fng (fringe)
- for (foraging)
- GATAe (GATAe)
- kay (kayak)
- Kaz (Katazuke)
- klu (klumpfuss)
- kst (karst)
- lab (labial)
- lambdaTry (lambdaTry)
- laza (lazaro)
- LeuRS-m (Leucyl-tRNA synthetase, mitochondrial)
- Lis-1 (Lissencephaly-1)
- lncRNA:CR46040 (long non-coding RNA:CR46040)
- MESR3 (Misexpression suppressor of ras 3)
- mex1 (midgut expression 1)
- Mip (Myoinhibiting peptide precursor)
- mRpL24 (mitochondrial ribosomal protein L24)
- msl-2 (male-specific lethal 2)
- MtnD (Metallothionein D)
- MtnE (Metallothionein E)
- Mvl (Malvolio)
- Myd88 (Myd88)
- Myo61F (Myosin 61F)
- Nhe2 (Na[+]/H[+] hydrogen exchanger 2)
- Noa36 (Noa36)
- noc (no ocelli)
- NPF (neuropeptide F)
- Orc5 (Origin recognition complex subunit 5)
- Orct (Organic cation transporter)
- Orp8 (Oxysterol-binding protein-related protein 8)
- out (outsiders)
- path (pathetic)
- PCNA (Proliferating cell nuclear antigen)
- PGRP-LB (Peptidoglycan recognition protein LB)
- pHCl-2 (pH-sensitive chloride channel 2)
- Ppn (Papilin)
- ps (pasilla)
- Rbf (Retinoblastoma-family protein)
- RnrS (Ribonucleoside diphosphate reductase small subunit)
- ry (rosy)
- sgl (sugarless)
- sn (singed)
- Sox21a (Sox21a)
- Sply (Sphingosine-1-phosphate lyase)
- Spt-I (Serine palmitoyltransferase subunit I)
- SREBP (Sterol regulatory element binding protein)
- Sulf1 (Sulfated)
- Sxl (Sex lethal)
- Tab2 (TAK1-associated binding protein 2)
- Tre1 (Trapped in endoderm 1)
- trx (trithorax)
- Tsp2A (Tetraspanin 2A)
- Tsp42Ed (Tetraspanin 42Ed)
- ttk (tramtrack)
- TyrRII (Tyramine receptor II)
- Ugt37D1 (UDP-glycosyltransferase family 37 member D1)
- Usp12-46 (Ubiquitin-specific protease 12/46)
- Vav (Vav guanine nucleotide exchange factor)
- Vha100-2 (Vacuolar H[+] ATPase 100kD subunit 2)
- ZnT63C (Zinc transporter 63C)

Identifier: FBbt:00007042
Synonyms: EC
Parent terms: is a epithelial cell; part of gut epithelium
Child terms with annotated genes: adult enterocyte (22); larval enterocyte (83); midgut enterocyte (98)
